tetrahydrofolate biosynthetic process (GO:0046654)
Homo sapiens, miEAA, GO Annotations indirect mature

microRNAs (18):
hsa-miR-215-5p, hsa-miR-6839-3p, hsa-miR-4490, hsa-miR-6868-3p, hsa-miR-1237-3p, hsa-miR-93-3p, hsa-miR-935, hsa-miR-25-3p, hsa-miR-1248, hsa-miR-4777-3p, hsa-miR-629-5p, hsa-miR-4774-5p, hsa-miR-503-5p, hsa-miR-24-3p, hsa-miR-15b-5p, hsa-miR-192-5p, hsa-miR-193b-3p, hsa-miR-99b-5p
